# PMC8253910-mmc9.xlsx-Sheet1-Supplemental Table 9 ARCHS4 Analysis- Z Scores Of PPAR-family Transcription Factors In Genes Encoding DE Proteins PPARA

Organism: Homo sapiens
Source: Enrichr library Rummagene transcription factors
Set type: gene sets mined from supplementary tables of open-access papers
Resource: https://rummagene.com/

Genes (29):
- ACO2 (aconitase 2)
- ALDH8A1 (aldehyde dehydrogenase 8 family member A1)
- AMN (amnion associated transmembrane protein)
- ATP6V1B1 (ATPase H+ transporting V1 subunit B1)
- CDHR2 (cadherin related family member 2)
- CGNL1 (cingulin like 1)
- CLPTM1L (CLPTM1 like)
- COX4I1 (cytochrome c oxidase subunit 4I1)
- CPT2 (carnitine palmitoyltransferase 2)
- CYP1A1 (cytochrome P450 family 1 subfamily A member 1)
- DDAH1 (dimethylarginine dimethylaminohydrolase 1)
- ETFB (electron transfer flavoprotein subunit beta)
- FMO1 (flavin containing dimethylaniline monoxygenase 1)
- HABP2 (hyaluronan binding protein 2)
- HGD (homogentisate 1,2-dioxygenase)
- HOGA1 (4-hydroxy-2-oxoglutarate aldolase 1)
- IVD (isovaleryl-CoA dehydrogenase)
- LACTB2 (lactamase beta 2)
- LIPA (lipase A, lysosomal acid type)
- MME (membrane metalloendopeptidase)
- MOGAT1 (monoacylglycerol O-acyltransferase 1)
- NHERF1 (NHERF family PDZ scaffold protein 1)
- RMDN2 (regulator of microtubule dynamics 2)
- SLC22A10 (solute carrier family 22 member 10 (gene/pseudogene))
- SLC22A25 (solute carrier family 22 member 25)
- SLC22A9 (solute carrier family 22 member 9)
- SLC3A1 (solute carrier family 3 member 1)
- TMCO1 (transmembrane and coiled-coil domains 1)
- USP40 (ubiquitin specific peptidase 40)

Study: PMC8253910
